# WDR46

Organism: Homo sapiens
Source: Enrichr library BioPlex 2017
Set type: proteins that physically interact with the named protein or belong to its complex
Resource: http://bioplex.hms.harvard.edu/

Genes (85):
RPL26L1, CDK13, NSA2, EBNA1BP2, ZNF483, NUCLEOLIN, CEBPZ, NOP2, BUD13, TRIM71, DDX27, DDX31, STAU1, NSD2, ZNF317, DDX56, PRKRA, KNOP1, SRP72, CCDC137, RBM5, PUM3, GLYR1, RPL10A, PAK1IP1,
DKC1, TARBP2, NOL10, ZKSCAN8, RPS3A, REXO4, NGDN, HP1BP3, RSBN1, ZCCHC3, UPF1, RRP7A, GTPBP4, ZNF777, ZFP37, POP1, ZNF629, RBMX2, PPAN-P2RY11, DDX24, LARP1B, ELAVL2, NOL6, DDX10, DHX30,
RBM34, CCT7, PURA, RBM28, ZNF770, DDX21, FTSJ3, UTP3, GNL2, RPL32, ZNF184, TTF1, ZNF512, RRP15, RPL37A, IMP4, WDR43, STAU2, NMNAT1, YTHDC2, CCT3, ZNF22, ZNF668, BOP1, NOC3L,
ZC3HAV1, H1-6, RRP8, GAR1, RRS1, DCAF1, TENT4B, BRIX1, RSL24D1, RPS13
